Set: renal epithelium
Species: Homo sapiens
Database: Harmonizome dataset TISSUES Curated Tissue Protein Expression Evidence Scores
Set type: tissue
Association: protein-tissue associations by integrating evidence from manual literature curation
Measurement: association by literature curation

Genes (32):
- ARHGEF28 (Rho guanine nucleotide exchange factor 28)
- ATP13A1 (ATPase 13A1)
- AUNIP (aurora kinase A and ninein interacting protein)
- CCDC134 (coiled-coil domain containing 134)
- CCNO (cyclin O)
- CPT1C (carnitine palmitoyltransferase 1C)
- CTC1 (CST telomere replication complex component 1)
- DDX39B (DExD-box helicase 39B)
- DISP1 (dispatched RND transporter family member 1)
- DNAJB12 (DnaJ heat shock protein family (Hsp40) member B12)
- FADS1 (fatty acid desaturase 1)
- FARS2 (phenylalanyl-tRNA synthetase 2, mitochondrial)
- GALNT11 (polypeptide N-acetylgalactosaminyltransferase 11)
- GALNT6 (polypeptide N-acetylgalactosaminyltransferase 6)
- GRHL3 (grainyhead like transcription factor 3)
- GRTP1 (growth hormone regulated TBC protein 1)
- HAUS4 (HAUS augmin like complex subunit 4)
- HERPUD2 (HERPUD family member 2)
- KIF22 (kinesin family member 22)
- LMF1 (lipase maturation factor 1)
- MTMR14 (myotubularin related protein 14)
- NLRP2 (NLR family pyrin domain containing 2)
- NOX5 (NADPH oxidase 5)
- RBM25 (RNA binding motif protein 25)
- RHBDF2 (rhomboid 5 homolog 2)
- RHCG (Rh family C glycoprotein)
- TMEM53 (transmembrane protein 53)
- TOR3A (torsin family 3 member A)
- TSEN34 (tRNA splicing endonuclease subunit 34)
- YIPF5 (Yip1 domain family member 5)
- ZNF335 (zinc finger protein 335)
- ZNF385D (zinc finger protein 385D)
